GO term: neurotransmitter transmembrane transporter activity
Species: Mus musculus
Database: Gene Ontology annotations
Description: Enables the directed movement of a neurotransmitter into, out of or within a cell, or between cells. Neurotransmitters are any chemical substance that is capable of transmitting (or inhibiting the transmission of) a nerve impulse from a neuron to another cell.
Identifier: GO:0005326
Parent terms: is a transmembrane transporter activity
Child terms with annotated genes: acetylcholine transmembrane transporter activity (4); neurotransmitter:sodium symporter activity (1)
Aspect: molecular function
Evidence codes: IBA biological aspect of ancestor; IDA direct assay; IEA electronic annotation; IGI genetic interaction; IMP mutant phenotype; ISO sequence orthology; ISS sequence or structural similarity

Genes annotated directly (16):
- Cplx3 (complexin 3): enables, IMP PMID:15911881
- Slc29a3 (solute carrier family 29 (nucleoside transporters), member 3): enables, ISS; IEA; ISO
- Slc28a2b (solute carrier family 28 member 2b): enables, ISO
- Slc6a4 (solute carrier family 6 (neurotransmitter transporter, serotonin), member 4): enables, IMP (occurs in brain; has input serotonin) PMID:20858707
- Slc22a3 (solute carrier family 22 (organic cation transporter), member 3): enables, IMP PMID:18513366; IMP (occurs in olfactory bulb; has input dopamine; part of dopamine uptake; occurs in cortex; occurs in brain) PMID:18513366; ISO; IEA
- Slc29a2 (solute carrier family 29 (nucleoside transporters), member 2): enables, IGI with Slc29a1 (has input adenosine; occurs in striatum; has target start location external side of plasma membrane; has target end location cytoplasmic side of plasma membrane) PMID:28069792; IEA; ISO
- Slc6a2 (solute carrier family 6 (neurotransmitter transporter, noradrenalin), member 2): enables, IMP (occurs in brain; has input noradrenaline) PMID:20858707
- Slc28a2 (solute carrier family 28 (sodium-coupled nucleoside transporter), member 2): enables, ISO
- Slc22a2 (solute carrier family 22 (organic cation transporter), member 2): enables, ISS; ISO; IEA
- Slc6a3 (solute carrier family 6 (neurotransmitter transporter, dopamine), member 3): enables, IMP (occurs in brain; has input dopamine) PMID:20858707
- Slc17a6 (solute carrier family 17 (sodium-dependent inorganic phosphate cotransporter), member 6): enables, IBA
- Slc17a7 (solute carrier family 17 (sodium-dependent inorganic phosphate cotransporter), member 7): enables, IBA
- Slc22a1 (solute carrier family 22 (organic cation transporter), member 1): enables, IDA PMID:24961373; IDA PMID:35469921; ISO; IEA
- Slc17a8 (solute carrier family 17 (sodium-dependent inorganic phosphate cotransporter), member 8): enables, IBA
- Slc29a1 (solute carrier family 29 (nucleoside transporters), member 1): enables, IMP (has input adenosine; occurs in striatum; has target start location external side of plasma membrane; has target end location cytoplasmic side of plasma membrane) PMID:28069792; IEA; ISO
- Slc29a4 (solute carrier family 29 (nucleoside transporters), member 4): enables, IMP (occurs in brain; has input serotonin; occurs in brain; has input dopamine; occurs in brain) PMID:20858707; IMP (has target start location external side of plasma membrane; has target end location cytoplasmic side of plasma membrane; has input serotonin; occurs in choroid plexus; has input dopamine) PMID:23255610; IMP PMID:23255610; ISS; 2 more

Further genes annotated to more specific terms (2):
Slc18a3, Slc22a4
